CHD1L
Homo sapiens, miEAA, NPInter mature

microRNAs (33):
- hsa-miR-1206
- hsa-miR-1236-3p
- hsa-miR-1260a
- hsa-miR-1260b
- hsa-miR-144-3p
- hsa-miR-148a-3p
- hsa-miR-148b-3p
- hsa-miR-149-3p
- hsa-miR-15a-3p
- hsa-miR-18a-3p
- hsa-miR-191-3p
- hsa-miR-1911-3p
- hsa-miR-1912-3p
- hsa-miR-1972
- hsa-miR-224-3p
- hsa-miR-27a-3p
- hsa-miR-27b-3p
- hsa-miR-3065-3p
- hsa-miR-3159
- hsa-miR-3169
- hsa-miR-382-3p
- hsa-miR-4268
- hsa-miR-4303
- hsa-miR-4311
- hsa-miR-454-3p
- hsa-miR-505-3p
- hsa-miR-513c-5p
- hsa-miR-514b-3p
- hsa-miR-548c-3p
- hsa-miR-548p
- hsa-miR-589-3p
- hsa-miR-665
- hsa-miR-922
